Organism: Mus musculus
Source: Gene Ontology annotations
Aspect: biological process
Evidence codes: IBA biological aspect of ancestor; IDA direct assay; IEA electronic annotation; IGI genetic interaction; IMP mutant phenotype; ISO sequence orthology; ISS sequence or structural similarity

Genes annotated directly (21):
- Akt1 (Akt serine/threonine kinase 1): acts upstream of or within, ISO
- Arrb2 (arrestin, beta 2): involved in, IMP PMID:16378096
- Cactin (cactin, spliceosome C complex subunit): involved in, ISS; IEA; ISO
- Gpr108 (G protein-coupled receptor 108): involved in, IMP PMID:30332431; IBA
- Gps2 (G protein pathway suppressor 2): involved in, IMP PMID:28039360
- Ikbip (IKBKB interacting protein): involved in, ISS
- Irak3 (interleukin-1 receptor-associated kinase 3): involved in, IMP PMID:12150927
- Irf4 (interferon regulatory factor 4): acts upstream of or within, IMP PMID:16236719
- Lgr4 (leucine-rich repeat-containing G protein-coupled receptor 4): involved in, IMP PMID:23589304
- Lrrc14 (leucine rich repeat containing 14): involved in, ISS; IBA; IEA; ISO
- Nfkbil1 (nuclear factor of kappa light polypeptide gene enhancer in B cells inhibitor like 1): involved in, ISS; IBA; IEA; ISO
- Nlrp6 (NLR family, pyrin domain containing 6): acts upstream of or within, IMP PMID:22763455
- Otud4 (OTU domain containing 4): involved in, IDA PMID:29395066; IBA; IEA; ISO
- Pdpk1 (3-phosphoinositide dependent protein kinase 1): involved in, IMP PMID:20584979
- Pik3ap1 (phosphoinositide-3-kinase adaptor protein 1): involved in, IMP PMID:20728433
- Ptgs2os (prostaglandin-endoperoxide synthase 2, opposite strand): acts upstream of or within, IDA (occurs in bone marrow macrophage; negatively regulates toll-like receptor signaling pathway) PMID:23907535; IMP (occurs in bone marrow macrophage; negatively regulates toll-like receptor signaling pathway) PMID:23907535
- Rnf115 (ring finger protein 115): involved in, IBA; IEA; ISO
- Smpdl3b (sphingomyelin phosphodiesterase, acid-like 3B): involved in, IMP PMID:26095358
- Trim30a (tripartite motif-containing 30A): involved in, IMP PMID:18345001
- Tyro3 (TYRO3 protein tyrosine kinase 3): involved in, IGI with Axl, Mertk PMID:18083102
- Ywhae (tyrosine 3-monooxygenase/tryptophan 5-monooxygenase activation protein, epsilon polypeptide): acts upstream of or within, ISO | involved in, IEA; ISO

Further genes annotated to more specific terms (7):
- Sarm1 (sterile alpha and HEAT/Armadillo motif containing 1)
- Smurf1 (SMAD specific E3 ubiquitin protein ligase 1)
- Tgfb1 (transforming growth factor, beta 1)
- Cd300a (CD300A molecule)
- Smad6 (SMAD family member 6)
- Cd300lf (CD300 molecule like family member F)
- Smurf2 (SMAD specific E3 ubiquitin protein ligase 2)

GO term: negative regulation of toll-like receptor signaling pathway
Any process that stops, prevents, or reduces the frequency, rate, or extent of toll-like receptor signaling pathway.
Identifier: GO:0034122
Synonyms: negative regulation of TLR signaling pathway; negative regulation of toll-like receptor signalling pathway
Parent terms: is a negative regulation of immune system process; is a negative regulation of signal transduction; is a regulation of toll-like receptor signaling pathway
Regulates: negatively regulates toll-like receptor signaling pathway
Child terms with annotated genes: negative regulation of MyD88-dependent toll-like receptor signaling pathway (6); negative regulation of MyD88-independent toll-like receptor signaling pathway (1)
